Organism: Mus musculus
Source: miEAA, GO Annotations indirect mature

microRNAs (57):
mmu-miR-7b-5p mmu-miR-18a-5p mmu-miR-18b-5p mmu-miR-466q mmu-miR-669c-3p mmu-miR-466p-5p mmu-miR-329-3p mmu-miR-495-3p mmu-miR-24-3p mmu-miR-140-5p mmu-miR-320-3p mmu-miR-362-5p mmu-miR-295-5p mmu-miR-466k mmu-miR-466i-3p mmu-miR-17-5p mmu-miR-1a-3p mmu-miR-27a-3p mmu-miR-362-3p mmu-miR-466e-5p mmu-miR-294-5p mmu-miR-23b-3p mmu-miR-124-3p mmu-miR-28a-5p mmu-miR-466f-3p
mmu-miR-30b-5p mmu-miR-140-3p mmu-miR-205-5p mmu-miR-466i-5p mmu-miR-27b-3p mmu-miR-190a-5p mmu-miR-223-3p mmu-miR-615-5p mmu-miR-181a-5p mmu-miR-684 mmu-miR-466d-5p mmu-miR-467f mmu-miR-712-5p mmu-miR-124-5p mmu-miR-466a-5p mmu-miR-340-5p mmu-miR-136-5p mmu-miR-23b-5p mmu-miR-497b mmu-miR-337-3p mmu-miR-101a-3p mmu-miR-7a-5p mmu-miR-324-3p mmu-miR-466l-5p mmu-miR-219a-5p
mmu-miR-1192 mmu-miR-291a-3p mmu-miR-505-3p mmu-miR-34b-5p mmu-miR-19b-3p mmu-miR-15a-5p mmu-miR-1187

microRNA set: signal transduction involved in regulation of gene expression (GO:0023019)
